NCI-H211
Homo sapiens, Enrichr library DepMap CRISPR GeneDependency CellLines 2023

Set type: genes whose CRISPR knockout reduces the fitness of a cancer cell line
Resource: https://depmap.org/

Genes (532):
DNAJC13, IMPDH2, AMBRA1, MRPS35, HUS1, SETDB1, BCAP31, EXOC8, KIF14, COASY, SMARCD2, ENSA, CAMLG, PTRH2, CDIN1, CARM1, HIGD1A, ASPM, LRRC37A2, ATP2B1, CCDC12, PDSS1, BET1, COMMD2, METTL17,
NXT1, PRUNE1, NME2, SRRD, SNX27, NDUFB5, H2AC7, SEC23B, NDUFA13, NDUFS2, NDUFA8, MRPL40, FPGS, WAPL, NPEPPS, GATB, TMSB10, MRPL11, NAMPT, CEP43, MRPL17, SMG8, TMEM242, PDS5A, CTC1,
CCDC22, EARS2, GLRX3, MRPL14, HNRNPA1L2, NDUFB6, COG7, COA3, UQCRQ, MIOS, REXO2, OSBPL11, CD46, CHTF8, RB1CC1, LAMTOR4, CMC1, MRE11, NDUFV2, WBP4, GNB1, HEMK2, ALX3, RNF11, VAPA,
BCL7A, MRPL15, TBC1D20, CNOT9, PARS2, HNRNPA3, RNASEH2A, MRPS2, VPS35L, SLC5A6, WDR48, RANBP1, INTS13, SQLE, LIN54, NAF1, YTHDF2, TBL1XR1, MRM2, AMY2A, MATR3, FLVCR1, COMMD4, ZMYM3, MTHFD1,
SFTA2, SNRNP48, TUBD1, ZNF273, MRPS7, YME1L1, RAB18, CIT, DROSHA, ARID1A, SLC25A5, HEATR3, MON2, MRPL12, IDE, CHCHD3, APC, HIGD2A, RBM10, MED19, NDUFA2, CTAGE9, HCN2, TMEM41B, MRPL54,
THOC6, TACC3, ATP5PO, MTF1, COX5B, MBTD1, SLC2A1, TSPYL5, SYNCRIP, PRORP, ZMYND8, WASHC3, BCS1L, LARS2, MTRF1L, DCAF15, MRPL58, MAP3K7, STARD7, MRPS30, PARL, ATXN10, HEXIM1, MTERF3, SOS1,
CR1L, TFAP4, TAFAZZIN, NSMCE2, SLC30A9, AP1M1, AP1B1, ZNF730, ADIPOR2, FH, UQCR10, NUFIP2, NDUFC1, PDPR, INTS14, COG4, LSM12, ELF2, GOLT1B, UBE2Z, USP30, ZNF98, SREBF2, VPS39, CEP85,
MEAF6, ATPAF2, E2F3, POLR2M, HNF1B, HARS2, ALG10B, POLG, TMEM164, POLR3D, TEDC1, AP3S1, DHODH, UTP14A, TRMT10C, SMARCD1, REV3L, NDUFV1, PYM1, MRPS18B, RPUSD4, TFG, AGAP9, HSBP1, MRPL16,
MIB1, SIGLEC11, METTL1, COG5, KGD4, PNISR, CCP110, ARHGEF5, C1D, ACSL4, COG6, STIP1, STAMBP, ERAL1, COMMD7, GOLGA6L6, MRPL18, TRMT61A, RFK, LRRC37A3, IMMT, ZNF284, CMIP, DICER1, RAB3GAP2,
NUP58, CEP55, SOX9, OR10A4, HNRNPA2B1, CCDC93, SLC4A7, UBE2V1, GOT2, IST1, EP300, GOSR1, GTF3C6, RAB21, NDUFB4, RPIA, BIRC6, ST3GAL1, LCE1B, AP1G1, PTCD1, ZZZ3, ARF1, RARS2, PHF12,
ORC3, MRPS31, FCHO2, NAA38, TWNK, PITRM1, HSP90AB1, DCPS, MIX23, HSD17B10, ELOF1, RBM15, CMTM6, MRPL19, EMC4, MRPL28, C18ORF21, TFB1M, FUT4, CBFB, UQCRB, PCYT2, CHD8, COA7, COMMD10,
MIMS1, STX4, BRD2, KLHL7, SPPL3, COX10, RABIF, FAM204A, CEP152, RGP1, COX4I1, SEC31A, PDE12, MRPL2, RNF139, TPRKB, FASTKD5, ATP5PF, CCDC32, POM121, PSMF1, DDX1, KRABD5, ATP5ME, C17orf58,
LIAS, MCAT, NSUN4, KDM8, MRPS17, PI4KB, PRPF39, RNF31, NSMCE1, STAM2, CNEP1R1, TEN1, SINHCAF, SETD5, SPATA31A7, GTPBP10, TUFM, PTDSS1, ATP5MG, MRPL47, ARPC2, COA6, MED10, YEATS2, COA5,
CEPT1, EMC1, MYBL2, TRIM49D1, C1QBP, TIPARP, AQP7, AIFM1, TADA3, INTS15, FOXK1, WDR20, RNASEH2C, NCOA4, COX6B1, RTRAF, COX6C, UBA6, ZRANB2, CACYBP, ZFC3H1, TCF7, TEFM, RAB7A, KDM1A,
DNLZ, GOLGA6D, SETD2, SS18, NRBF2, PPCDC, SMARCC1, TRUB2, USE1, MRPL46, SSBP1, CBLL1, PMVK, NDUFA6, MRPS6, GPATCH8, POTEF, AARS2, MARCHF6, MRPL23, BRD9, EDC4, CLINT1, STEEP1, KMT2C,
VPS16, ADSS2, MRPS26, H2BC3, VPS53, WASHC4, COX14, IGLON5, MUC20, ZNF91, TMX2, CNN2, ANKRD65, CIP2A, ATAD2, TUBE1, IPPK, FKBP1A, USP18, C9orf78, SDHB, ZBTB7A, H2AC8, GLB1L2, PIK3R4,
CELF1, GFM1, ADAT3, MRPS27, SDHAF1, RGPD4, TIMM17A, DENND4C, OLA1, DLG1, GATC, SEC62, IFITM2, PRDM10, SH3GL1, CXXC1, SDHA, FARS2, WARS2, SREBF1, ALAS1, GPBP1L1, KPNA2, SOX4, DPY19L2,
POU2F3, RAB10, HNRNPA1, PQBP1, DNAJC19, COXFA4, EXOC4, RAB3GAP1, WASHC5, CCDC144A, MRPL51, PTTG1, ANKRD52, PFAS, MRPS28, MRPL52, VPS29, PRCC, MRPS25, NAA35, MARCHF5, MRPS15, EIF5B, NDUFB8, STEAP3,
MARCKSL1, KRTAP9-6, ZFR, MRPS18C, NDUFS1, ZNF674, PPCS, ARMH3, TOMM70, MCMBP, NOSIP, VPS52, CHKA, RBM27, SLC20A1, DLD, MRPS9, GADD45GIP1, ATG9A, SHLD2, AHCYL1, KRAS, ATAD5, USP32, POU2AF2,
RBM33, MRPL24, KRTAP5-3, NSMCE4A, TAF1D, QRSL1, DDX28, MRPL50, COMMD3, EIF3L, CTRB2, PPP6C, CTDNEP1, MRPL9, COX8A, MT2A, CIRSR, DHX30, DCP2, SLC35C1, MBTPS2, PDCD6IP, FLII, PRAMEF18, MED7,
NDUFA9, C10orf88, CPOX, DLST, ATIC, MRPL20, LGALS9, EXOC7, MRPL44, WDR59, MRPL3, UBAP2L, COMMD8, PDCD6, NDUFA1, SLC25A26, SPOP, NASP, GART, COQ2, SMARCA4, VPS54, ZNF468, TCERG1, SLX9,
CAB39, MRPL22, GOLGA8N, HK2, VPS36, SLC33A1, TM9SF3
